SALL2 (spalt like transcription factor 2)
Homo sapiens, ChEA3 tissue library, fibroblast

Content: genes co-expressed with the factor in samples of this tissue

Co-expressed genes (300):
LIN28A, PHC1, AIF1L, CD24, CBX2, CXADR, MYCN, N4BP3, CCDC88C, F11R, RIMS4, CECR2, CAMKV, VRTN, DENND1C, SALL4, BEND4, LIN28B, TRIM71, AP1M2, ZFP42, GLDC, IGF2BP1, SEPHS1, KDF1,
TMEM125, GABRB3, KIF21B, RCOR2, GRID2, EPHA1, ESRP1, FGFR2, SORL1, NKAIN1, SINHCAF, KCNK5, KCNQ2, JARID2, USP44, LCK, MAP7, TC2N, GPRIN2, TMEM151B, TUNAR, IQGAP2, CBLC, MAL2, CNMD,
CRIPTO, PLA2G3, SYT6, SNRPN, FAM169A, P2RY1, ADD2, AASS, BNIP3P9, PCDH1, SLC7A3, KLHDC7A, CLDN6, CGNL1, LRRN1, PRKCQ, IGSF21, CACNA1B, CRIP3, CHST4, TENT5B, RCC2, PIM2, COBL, PROM1,
IGSF9B, TUBB2B, YBX2, TTC9, STK26, SPINT1, PDZD4, NLGN4X, PROKR1, GRIK5, PRSS45P, WSCD1, VWDE, UNC13A, WNK2, FGFBP3, VANGL2, FHIP1A, LARGE2, UGT3A2, ZIC2, PRSS8, ADGRV1, JPH1, GCNT2,
CGN, PHF21B, VASH2, HTR7, TRIM24, CDH1, KDR, PTPRZ1, GALNT17, PNMA3, L1TD1, ZSCAN10, RAB11FIP4, HOOK1, DUSP16, NECTIN1, SPTBN2, CDH3, POLR3G, PALD1, IL17RD, ACTN3, TDRP, TAFA4, CELSR3,
RP5-862P8.2, ENTREP1, HCN4, RIMS3, ZDHHC22, SLC16A1, ADRA2B, ACVR2B, KIRREL2, ARID3B, IGDCC3, LHFPL4, SEMA6A, SMPDL3B, TET1, IGF2BP3, MFSD6L, AFDN, LRATD2, MBTD1, TERF1, DNMT3B, SCG3, NBEAL2, ANO9,
FGFR4, CLDN7, DSG2, PLEKHG4B, GRB7, NMRK2, NLN, PROKR2, HSD11B2, COL26A1, ALPL, STRBP, ARFGEF3, EPHX3, RBM47, CHD7, SOX13, CACNG5, CACNA2D2, KDM1A, KCNG3, RP11-554D14.2, LSR, MEX3A, PRSS50,
SBK1, JPH3, SEMA4D, TNFRSF8, KLHL23, C13orf42, CRYBG2, MDN1, EPCAM, RNF44, CYP2S1, FZD3, NELL2, FNBP1L, GPC4, KLKB1, CARD11, IGLON5, RP11-255H23.2, HMGCR, CDK18, PODXL, ERBB2, CRMP1, JADE1,
CRABP1, APELA, KDM6A, CALB1, TJP3, USP9X, KIF26A, HTR2C, EPB41L4B, FRAS1, FHDC1, AQP4, UGP2, ZNF423, SYT3, XKR7, LPCAT1, CUX2, PPP1R16B, PDE7A, ZIC3, PALM3, PSIP1, GLS2, WNK3,
EPB41, NIPSNAP1, FOXD3, GRK3, HSP90AB1, PRKCG, ARHGAP45, ST6GAL1, GAL3ST3, RESF1, NALF2, HMGB3, PRDM14, GDPD2, ZNF732, CCNB1IP1, ST14, SMARCC1, LRRC61, CBS, RP11-544M22.13, IGSF9, MSX2P1, ARHGAP4, AKAP1,
PRKX, DGKK, PAIP2B, DCAF12L1, NR6A1, FREM2, PREX2, LLGL2, FRAT2, DSC2, PHC1P1, NKX1-2, FAM131B, CORO2A, FXYD6, ZNF204P, PTPRD, BCL9, GPR139, DAZL, MAT1A, ESRP2, RPS6KA1, CDC42BPG, SYT4,
TEX15, LINGO1, NUP210, PDE9A, NANOG, ZMYM3, NUDT10, COL9A3, ANOS1, LRBA, PCDHA11, CACNG7, POU2F1, LY6L, ZNF678, PLCH1, ADCY2, CARMIL2, TAF4B, PPM1H, GABRA5, NASP, ADCY5, GPR27, CDS1
